omphalocele
Drosophila melanogaster, Alliance of Genome Resources disease annotations

A physical disorder characterized by a defect in the development of the abdominal wall muscles, resulting in the intestines, liver and other organs to remain outside of the abdomen in a sac.

Identifier: DOID:0060327
Synonyms: exomphalos; omphalocoele
Parent terms: is a physical disorder; is a Anatomical Pathological Conditions
Evidence codes: IEA electronic annotation

Associated genes (1):
- LRP1 (LDL receptor protein 1): implicated via orthology, IEA based on Lrp1 (Mmu)
